phosphatidylethanolamine binding
Schizosaccharomyces pombe, Gene Ontology annotations

Binding to a phosphatidylethanolamine, a class of glycerophospholipids in which a phosphatidyl group is esterified to the hydroxyl group of ethanolamine.

Identifier: GO:0008429
Parent terms: is a phospholipid binding
Aspect: molecular function
Evidence codes: IBA biological aspect of ancestor

Genes annotated directly (1):
- atg8 (autophagy-associated protein Atg8): enables, IBA
